Organism: Canis lupus familiaris
Source: Gene Ontology annotations
Aspect: biological process
Evidence codes: IBA biological aspect of ancestor; IEA electronic annotation; ISS sequence or structural similarity

Genes annotated directly (1):
- DSTYK (dual serine/threonine and tyrosine protein kinase): involved in, IBA; IEA; ISS

Genes annotated directly: involved in, IEA (9):
- CXCL8 (C-X-C motif chemokine ligand 8)
- DLL4 (delta like canonical Notch ligand 4)
- EGR3 (early growth response 3)
- IQGAP1 (IQ motif containing GTPase activating protein 1)
- ITGB1BP1 (integrin subunit beta 1 binding protein 1)
- NDNF (neuron derived neurotrophic factor)
- ZFP36 (ZFP36 ring finger protein)
- ZFP36L1 (ZFP36 ring finger protein like 1)
- ZFP36L2 (ZFP36 ring finger protein like 2)

Further genes annotated to more specific terms (35):
- A0A8I3NHF3
- CEP57 (centrosomal protein 57)
- CHRD (chordin)
- CHURC1 (churchill domain containing 1)
- CXCL13 (C-X-C motif chemokine ligand 13)
- FGF1
- FGF10
- FGF16
- FGF17
- FGF19
- FGF20
- FGF21
- FGF22
- FGF23
- FGF3
- FGF4
- FGF5
- FGF6
- FGF8
- FGF9
- FGFR1
- FGFR2
- FGFR3
- FGFR4
- FGFRL1
- FLRT1 (fibronectin leucine rich transmembrane protein 1)
- FLRT2 (fibronectin leucine rich transmembrane protein 2)
- FLRT3 (fibronectin leucine rich transmembrane protein 3)
- FRS2
- FRS3
- KL (klotho)
- NOG (noggin)
- SHCBP1 (SHC binding and spindle associated 1)
- TBX2 (T-box transcription factor 2)
- TRIM71 (tripartite motif containing 71)

GO term: cellular response to fibroblast growth factor stimulus
Any process that results in a change in state or activity of a cell (in terms of movement, secretion, enzyme production, gene expression, etc.) as a result of an fibroblast growth factor stimulus.
Identifier: GO:0044344
Synonyms: cellular response to FGF stimulus
Parent terms: is a cellular response to growth factor stimulus; is a response to fibroblast growth factor
Child terms with annotated genes: fibroblast growth factor receptor signaling pathway (35); cell chemotaxis to fibroblast growth factor (1)
